Compound: PD217304
Species: Homo sapiens
Database: Probes & Drugs

Targets (5):
- CA1 (carbonic anhydrase 1): biochemical pActivity 7.52
- CA12 (carbonic anhydrase 12): biochemical pActivity 7.73
- CA2 (carbonic anhydrase 2): biochemical pActivity 6.78
- CA9 (carbonic anhydrase 9): biochemical pActivity 8.31
- SCN2A (sodium voltage-gated channel alpha subunit 2): biochemical pActivity 4.3
